Organism: Gallus gallus
Source: Gene Ontology annotations
Aspect: biological process
Evidence codes: IEA electronic annotation

Genes annotated directly (1):
- PCASP1 (paracaspase 1): involved in, IEA

Further genes annotated to more specific terms (73):
- CRTAM (cytotoxic and regulatory T-cell molecule)
- IL12A (interleukin 12A)
- KLHL22 (kelch like family member 22)
- PPP1R36 (protein phosphatase 1 regulatory subunit 36)
- RSAD2 (radical S-adenosyl methionine domain containing 2)
- TP53BP1 (tumor protein p53 binding protein 1)
- EP300 (E1A binding protein p300)
- CADM1 (cell adhesion molecule 1)
- SHLD3 (shieldin complex subunit 3)
- C1orf106 (C1orf106 homolog)
- CD81 (CD81 molecule)
- TRAF2 (TNF receptor associated factor 2)
- DENND1B (DENN domain containing 1B)
- CD1G (CD1G molecule)
- TBX21 (T-box transcription factor 21)
- YWHAG (tyrosine 3-monooxygenase/tryptophan 5-monooxygenase activation protein gamma)
- CLNK (cytokine dependent hematopoietic cell linker)
- SNX4 (sorting nexin 4)
- CD74 (CD74 molecule)
- ANXA1 (annexin A1)
- EPHB2 (EPH receptor B2)
- DDX1 (DEAD-box helicase 1)
- OPA1 (OPA1, mitochondrial dynamin like GTPase)
- CD226 (CD226 molecule)
- DHX58 (DExH-box helicase 58)
- PTPRC (protein tyrosine phosphatase, receptor type C)
- RIF1 (replication timing regulatory factor 1)
- SIRT1 (sirtuin 1)
- HSPD1 (heat shock protein family D (Hsp60) member 1)
- LAPTM5 (lysosomal protein transmembrane 5)
- ANKRD17 (ankyrin repeat domain 17)
- SEMA7A (semaphorin 7A)
- FBXO38 (F-box protein 38)
- MSH2 (mutS homolog 2)
- RASGRP1 (RAS guanyl releasing protein 1)
- DHX36 (DEAH-box helicase 36)
- PCK1 (phosphoenolpyruvate carboxykinase 1)
- PHB2 (prohibitin 2)
- AP1G1 (adaptor related protein complex 1 gamma 1 subunit)
- FADD (Fas associated via death domain)
- B2M (beta-2-microglobulin)
- IL1RL2 (interleukin 1 receptor like 2)
- CLCF1 (cardiotrophin-like cytokine factor 1)
- ARID5A (AT rich interactive domain 5A (MRF1-like))
- COLEC11 (collectin subfamily member 11)
- SHLD2 (shieldin complex subunit 2)
- NR4A3 (nuclear receptor subfamily 4 group A member 3)
- PAXIP1 (PAX interacting protein 1)
- LAMP1 (lysosomal associated membrane protein 1)
- DDX60 (DExD/H-box helicase 60)
- COLEC10 (collectin subfamily member 10)
- TRAF6 (TNF receptor associated factor 6)
- MIF (macrophage migration inhibitory factor)
- PMS2 (PMS1 homolog 2, mismatch repair system component)
- RARA (retinoic acid receptor alpha)
- GALNT2 (polypeptide N-acetylgalactosaminyltransferase 2)
- TFRC (transferrin receptor)
- PTPN22 (protein tyrosine phosphatase non-receptor type 22)
- PRKCZ (protein kinase C zeta)
- ITGB2 (integrin subunit beta 2)
- MZB1 (marginal zone B and B1 cell specific protein)
- HMCES (5-hydroxymethylcytosine binding, ES cell specific)
- SASH3 (SAM and SH3 domain containing 3)
- NFKBIZ (NFKB inhibitor zeta)
- BRD2 (bromodomain containing 2)
- KIT (KIT proto-oncogene, receptor tyrosine kinase)
- FGR (FGR proto-oncogene, Src family tyrosine kinase)
- IRF5 (interferon regulatory factor 5)
- IL12B (interleukin 12B)
- CD1F (CD1F molecule)
- GPI (glucose-6-phosphate isomerase)
- IL18R1 (interleukin 18 receptor 1)
- STAP1 (signal transducing adaptor family member 1)

GO term: positive regulation of immune effector process
Any process that activates or increases the frequency, rate, or extent of an immune effector process.
Identifier: GO:0002699
Synonyms: up regulation of immune effector process; up-regulation of immune effector process; upregulation of immune effector process
Parent terms: is a positive regulation of immune system process; is a regulation of immune effector process
Regulates: positively regulates immune effector process
Child terms with annotated genes: positive regulation of production of molecular mediator of immune response (43); positive regulation of leukocyte mediated immunity (44); positive regulation of leukocyte degranulation (5); positive regulation of memory T cell differentiation (1); positive regulation of T-helper 1 cell differentiation (1); positive regulation of T-helper 2 cell differentiation (2); positive regulation of MDA-5 signaling pathway (3); positive regulation of opsonization (2); positive regulation of T-helper 17 cell differentiation (5); positive regulation of T cell activation via T cell receptor contact with antigen bound to MHC molecule on antigen presenting cell (1)
